Vascular progenitor cell, Blood
Homo sapiens, CellMarker 2.0

Cell Ontology: CL:0000115
Papers: A Case of Abnormal Lymphatic-Like Differentiation and Endothelial Progenitor Cell Activation in Neovascularization Associated with Hemi-Retinal Vein Occlusion. Case reports in ophthalmology 2015 (PMID 26327908)
Tissue: Blood
Condition: normal

Marker genes (2):
- Ki67: experiment (PMID 26327908)
- KIT (KIT proto-oncogene, receptor tyrosine kinase): reported as CD117; experiment (PMID 26327908)
